Organism: Homo sapiens
Source: Harmonizome dataset DisGeNET Gene-Disease Associations
Set type: disease
Association: gene-disease associations curated from genetic association studies
Measurement: genetic association by data aggregation from genome-wide association and other genetic association studies

Genes (19):
- HP (haptoglobin)
- LMNB1 (lamin B1)
- CCNA2 (cyclin A2)
- HSPA4 (heat shock protein family A (Hsp70) member 4)
- GPC3 (glypican 3)
- MMP1 (matrix metallopeptidase 1)
- AKR1B10 (aldo-keto reductase family 1 member B10)
- AFP (alpha fetoprotein)
- PCDH9 (protocadherin 9)
- SRD5A2 (steroid 5 alpha-reductase 2)
- SMUG1 (single-strand-selective monofunctional uracil-DNA glycosylase 1)
- VIM (vimentin)
- PTPN11 (protein tyrosine phosphatase non-receptor type 11)
- BASP1 (brain abundant membrane attached signal protein 1)
- VTCN1 (V-set domain containing T cell activation inhibitor 1)
- BSG (basigin (Ok blood group))
- IGF1 (insulin like growth factor 1)
- MELK (maternal embryonic leucine zipper kinase)
- F2 (coagulation factor II, thrombin)

Set: Early Hepatocellular Carcinoma
Link: https://www.disgenet.org/browser/0/1/0/C3273019
